microRNA set: post-chaperonin tubulin folding pathway (GO:0007023)
Species: Homo sapiens
Database: miEAA, GO Annotations indirect mature

microRNAs (32):
- hsa-miR-6074
- hsa-miR-181b-5p
- hsa-miR-423-3p
- hsa-miR-155-5p
- hsa-miR-21-5p
- hsa-miR-4799-5p
- hsa-miR-3123
- hsa-miR-4795-5p
- hsa-miR-587
- hsa-miR-573
- hsa-miR-93-5p
- hsa-miR-181a-5p
- hsa-miR-3924
- hsa-miR-181c-5p
- hsa-miR-5692a
- hsa-miR-6757-3p
- hsa-miR-877-5p
- hsa-miR-181d-5p
- hsa-miR-663b
- hsa-miR-203a-3p
- hsa-miR-5093
- hsa-miR-32-5p
- hsa-miR-92a-3p
- hsa-miR-885-5p
- hsa-miR-3926
- hsa-miR-7108-5p
- hsa-miR-92b-3p
- hsa-miR-1-3p
- hsa-miR-875-3p
- hsa-miR-3616-5p
- hsa-miR-548s
- hsa-miR-3163
